Organism: Homo sapiens
Source: ChEA3 tissue library, cervix
Content: genes co-expressed with the factor in samples of this tissue

Co-expressed genes (300):
ZNF717, MTERF1, RP11-43F13.1, RP11-381O7.3, ZNF805, ERVK3-1, AC010642.2, DYNAP, AC007326.1, ZNF571, TMED6, ZNF304, ZNF860, VMA12, RP11-317B17.4, HSPA14, GARIN4, SPDYE1, KRT18P34, AC241585.1, RP11-407P15.1, SEMA4G, DNAJC9, RP11-27I1.4, CH17-472G23.2,
RP11-308D16.2, TPRXL, ZC3H10, H1-12P, ZNF614, ZNF530, GAPDHS, SPDYE6, PA2G4P4, RP11-65N13.6, RP5-1021I20.4, MRPL46, MOCS3, DMBT1, RP11-12A20.7, ATG101, GPR61, MTRF1L, RPL7AP65, AC073063.10, ATP6V0E1P1, ANKRD20A19P, CCNQ, RBKS, GLYATL1,
RFESD, RP11-96L14.7, PMM2, ZNF23, GLYCTK, MRPL53P1, AP000662.9, SRA1, SMIM2, EIF2B2, RP11-173M1.5, RP1, KCTD11, GOLGA2P11, KRT18P31, CCDC183, ZKSCAN8P1, DPP8, KIAA1614, MLLT11, KCNN2, LINC00680, RP11-167N24.3, CH17-270A2.2, PARG,
AL365181.1, ALOX12, FAM149B1, CATSPERZ, CECR7, ZNF79, MTND1P9, THTPA, CLDN10, RP11-71H17.1, GRPEL2, POLR1HASP, RP11-645C24.4, CPN2, RPL7P42, HAPSTR1, AC245100.1, STX17, STPG4, NBPF3, PARP8, SCG3, DOC2GP, IQCH, SLC2A3P4,
AC006116.20, AC092573.2, SETMAR, MYL6BP1, POLR1E, MMAA, HMBOX1, RPL23AP64, FDPSP7, RP11-504P24.3, AC024560.3, CH17-38B12.4, RP13-488H8.1, RP11-613C6.4, RP5-875O13.6, RRP8, CYCSP2, ANKRD6, AC004980.10, MCMDC2, RXYLT1, NBPF5P, SHISAL2A, HASPIN, CTD-2010I16.1,
TUBB1, RP1-39G22.4, DFFBP1, RP11-368J21.3, ZNF776, MT1JP, STPG2, RP11-474L11.5, RIBC1, HMCN2, THRSP, ZNF549, RP11-113D6.10, RP11-141C7.5, ZMYND19P1, RP13-122B23.9, RHOQP1, MYOM3, RP11-5P18.1, RP11-98D18.7, FAM86B1, DCTN5, PABPC1P1, NUDT3, LINC00431,
IGFL4, RGP1, MTND3P23, GSTM2, XX-FW81066F1.2, ABO, BTBD18, ACOT11, C6orf47, CT62, LEAP2, FAM135B, ADAT1, FAM231D, ZKSCAN2, ZKSCAN5, ATXN7L3B, GLUD1P3, C12orf76, SLC25A51, H4C15, CYP4A11, BP-2189O9.2, TSSK4, MEMO1P4,
PARGP1, AC068279.3, RP11-646I6.3, GUSBP1, RP11-195F19.5, CTC-527H23.1, OR7E47P, FUT4, AC004980.7, OR7A5, TMOD4, ZNF140, MED9, EMG1, ZNF773, COX6CP1, PLN, IQCC, CCDC148, OAZ3, CCDC13, CHTOP, RP1-128O3.5, MBLAC1, SENP3-EIF4A1,
PLGLB1, RP11-757C15.4, APOA1, RP11-63K6.1, RP11-145E5.5, AC109631.1, SEBOX, RP1-228P16.7, HMGB1P21, HEATR4, RPS3AP2, AC138744.2, ZNF101P2, RPL7L1P1, BP-21264C1.1, CPT2, HIGD1AP13, GUCY1A2, ST7L, MKRN3, ANKRD20A5P, NBPF12, RP11-779O18.2, KLF4P1, WASHC2EP,
RP11-745A24.1, EPB41L4A, C9orf43, PABPC1L2A, TUNAR, FAM86B3P, UBE2FP3, TRMT44, TPTEP1, GABPB1, RP11-755J8.1, BMS1P4, HCG27, ZNF852, ACKR5, SULT1C5P, MCTS2, NENFP1, GS1-124K5.8, CCDC28B, ALG1L2, ANKRD20A3P, CTC-308K20.4, NBPF1, MYRF,
KLRA1P, ZNF337, PIK3C2G, FTLP8, RP11-834C11.7, RBM4, CTD-2311M21.2, MRPS31P4, CACNB4, OVOS2P, RP11-22C8.1, ADRB3, ZC3H12B, IFT70A, HNRNPA1P49, BMS1P2, ARHGAP11B, PCBP2P1, MYOT, ALKAL2, CAPS2, RP11-9J18.1, NAV3, ZNF35, NUP210L,
RP11-353N4.5, LL0XNC01-138C3.2, HNRNPCP7, RP11-496H1.1, CSNK1G1, MRPL35P2, ZNF19, PRR3, MIX23P3, TTC34, PCBP3, ZNF596, RP11-333E13.2, GUSBP2, RP11-697N18.3, MDP1, LRRC37A15P, SYNJ2BP, RP11-159D12.5, BMS1, ZBTB32, HEMK2, RPL29P14, SMIM35, STK16

Transcription factor: ZNF586 (zinc finger protein 586)
